TOMM6 (Homo sapiens): relations recorded in curated interaction databases

TOMM6 interacts with AGPS (BioGRID) [PMID 31536960]; AQP6 (IntAct/BioGRID) [PMID 32296183]; ATP6V0A1 (BioGRID) [PMID 31536960]; ATP6V0D1 (BioGRID) [PMID 31536960]; BCAR1 (BioGRID) [PMID 33001583]; BPNT2 (BioGRID) [PMID 31536960]; C1orf159 (IntAct/BioGRID) [PMID 32296183]; CAPNS2 (BioGRID) [PMID 33961781]; CD68 (IntAct/BioGRID) [PMID 32296183]; CERS4 (IntAct/BioGRID) [PMID 32296183]; CYB5R1 (BioGRID) [PMID 31536960]; CYB5R3 (BioGRID) [PMID 31536960]; DIABLO (BioGRID) [PMID 35941108]; ERGIC3 (IntAct/BioGRID) [PMID 32296183]; ESYT1 (BioGRID) [PMID 31536960]; FFAR3 (IntAct/BioGRID) [PMID 32296183]; GLP1R (BioGRID) [PMID 26272612]; GNAI2 (BioGRID) [PMID 31536960]; HUNK (IntAct) [PMID 35914814]; KLK7 (BioGRID) [PMID 33961781]; LRRC59 (BioGRID) [PMID 31536960]; MYO18A (BioGRID) [PMID 33961781]; ODF4 (IntAct/BioGRID) [PMID 32296183]; RPN2 (BioGRID) [PMID 31536960]; SEC61A2 (IntAct/BioGRID) [PMID 32296183].
TOMM6 interacts with SLC10A1 (IntAct/BioGRID) [PMID 32296183]; SLC11A2 (IntAct) [PMID 24448823]; SLC16A2 (BioGRID) [PMID 32296183]; SLC18A2 (IntAct/BioGRID) [PMID 32296183]; SPCS2 (BioGRID) [PMID 31536960]; TMED2 (BioGRID) [PMID 31536960]; TMEM14B (IntAct/BioGRID) [PMID 32296183]; TOMM20 (HPRD) [PMID 18331822]; TOMM22 (BioGRID) [PMID 33961781]; TOMM40 (BioGRID/HPRD) [PMID 18331822, 33961781]; TOMM40L (BioGRID) [PMID 33961781]; TOMM5 (BioGRID/HPRD) [PMID 18331822, 33961781]; TOMM7 (BioGRID/HPRD) [PMID 18331822, 33961781]; UQCRC1 (BioGRID) [PMID 31536960]; UQCRC2 (BioGRID) [PMID 31536960]; VAPA (BioGRID) [PMID 31536960]; WLS (IntAct) [PMID 28734904, 31286866]; ZMPSTE24 (BioGRID) [PMID 31536960].
TOMM6 is in a complex with TOMM20 (IntAct/CORUM) [PMID 14681455, 18331822]; TOMM22 (IntAct/CORUM) [PMID 14681455, 18331822]; TOMM40 (IntAct/CORUM) [PMID 14681455, 18331822]; TOMM5 (IntAct/CORUM) [PMID 14681455, 18331822]; TOMM7 (IntAct/CORUM) [PMID 14681455, 18331822]; TOMM70 (IntAct/CORUM) [PMID 14681455, 18331822].